Organism: Drosophila melanogaster
Source: FlyEnrichr library GO Biological Process GeneRIF
Set type: genes linked to the term through PubMed papers that mention both

Genes (13):
Ada, Cyp6g2, Cyp6u1, Fs(2)Ket, Hsp83, Ilp6, insc, jhamt, Met, N, numb, Nup358, pon

Set: juvenile hormone biosynthetic process (GO:0006718)
